Disease: Alzheimer's disease
Species: Caenorhabditis elegans
Database: Alliance of Genome Resources disease annotations
Description: A tauopathy that is characterized by memory lapses, confusion, emotional instability and progressive loss of mental ability and results in progressive memory loss, impaired thinking, disorientation, and changes in personality and mood starting and leads in advanced cases to a profound decline in cognitive and physical functioning and is marked histologically by the degeneration of brain neurons especially in the cerebral cortex and by the presence of neurofibrillary tangles and plaques containing beta-amyloid.
Identifier: DOID:10652
Synonyms: acute confusional senile dementia; AD; Alzheimer dementia (AD); Alzheimer disease; Alzheimer Sclerosis; Alzheimers dementia
Parent terms: is a dementia; is a tauopathy
Child terms with annotated genes: Alzheimer's disease 1 (6); Alzheimer's disease 4 (4); Alzheimer's disease 3 (3); Alzheimer's disease 18 (1); Alzheimer's disease 9 (1)
Evidence codes: IEA electronic annotation; IMP mutant phenotype

Associated genes (349):
- src-1: marker via orthology, IEA based on FYN (Hsa)
- sup-17: marker via orthology, IEA based on Adam10 (Rno)
- pmk-1: marker via orthology, IEA based on Mapk14 (Rno)
- zmp-5: marker via orthology, IEA based on MMP2 (Hsa)
- parp-1: implicated via orthology, IEA based on PARP1 (Hsa)
- vab-1: marker via orthology, IEA based on EPHA4 (Hsa)
- tbp-1: marker via orthology, IEA based on TBP (Hsa)
- daf-16: marker via orthology, IEA based on FOXO3 (Hsa)
- kin-19: marker via orthology, IEA based on CSNK1A1 (Hsa) | implicated via orthology, IEA based on HRR25 (Sce)
- gsto-1: implicated via orthology, IEA based on GSTO1 (Hsa), GSTO2 (Hsa); IEA based on GSTO1 (Hsa)
- hadb-1: marker via orthology, IEA based on HADHB (Hsa)
- hmgr-1: implicated via orthology, IEA based on HMGCR (Hsa)
- aph-2: implicated via orthology, IEA based on NCSTN (Hsa), Nct (Dme); IEA based on NCSTN (Hsa)
- dog-1: marker via orthology, IEA based on BRIP1 (Hsa)
- rcan-1: implicated via orthology, IEA based on RCAN1 (Hsa)
- glt-5: marker via orthology, IEA based on Slc1a2 (Rno)
- egl-13: implicated via orthology, IEA based on Sox102F (Dme)
- gdh-1: marker via orthology, IEA based on GLUD1 (Hsa)
- gcy-34: marker via orthology, IEA based on GUCY1B1 (Hsa)
- pck-1: implicated via orthology, IEA based on PCK1 (Hsa)
- F56F11.4 (AAA+ ATPase domain-containing protein): implicated via orthology, IEA based on RPT6 (Sce)
- F13B12.2: marker via orthology, IEA based on SLC2A1 (Hsa), SLC2A3 (Hsa)
- F44E7.4: implicated via orthology, IEA based on Ide (Rno) | marker via orthology, IEA based on IDE (Hsa), Ide (Rno)
- anmt-2: implicated via orthology, IEA based on PNMT (Hsa)
- snap-1: marker via orthology, IEA based on NAPB (Hsa)
- glt-6: marker via orthology, IEA based on Slc1a2 (Rno)
- ncx-2 (Calx-beta domain-containing protein;Sodium/calcium exchanger membrane region domain-containing protein): marker via orthology, IEA based on SLC8A1 (Hsa), SLC8A2 (Hsa), SLC8A3 (Hsa)
- clp-6: marker via orthology, IEA based on CAPN1 (Hsa), CAPN2 (Hsa); IEA based on CAPN1 (Hsa)
- K08F9.1: marker via orthology, IEA based on SLC2A1 (Hsa), SLC2A3 (Hsa)
- lbp-6: marker via orthology, IEA based on FABP3 (Hsa)
- cha-1: marker via orthology, IEA based on Chat (Rno) | implicated via orthology, IEA based on CHAT (Hsa)
- F53H8.3: marker via orthology, IEA based on SLC2A1 (Hsa), SLC2A3 (Hsa)
- ubh-3: implicated via orthology, IEA based on UCHL1 (Hsa)
- clp-1: marker via orthology, IEA based on CAPN1 (Hsa); IEA based on CAPN1 (Hsa), CAPN2 (Hsa)
- ceh-31 (Homeobox protein ceh-31): marker via orthology, IEA based on BARHL1 (Hsa)
- atl-1: marker via orthology, IEA based on ATR (Hsa)
- slo-1: implicated via orthology, IEA based on KCNMA1 (Hsa)
- gsk-3: implicated via orthology, IEA based on GSK3B (Hsa), Gsk3b (Rno), sgg (Dme)
- W01A11.1: marker via orthology, IEA based on EPHX1 (Hsa)
- rnp-3: marker via orthology, IEA based on SNRPA (Hsa)
- anmt-1: implicated via orthology, IEA based on PNMT (Hsa)
- gsr-1 (Glutathione reductase, mitochondrial): marker via orthology, IEA based on GSR (Hsa), Gsr (Rno)
- stdh-1: marker via orthology, IEA based on HSD17B3 (Hsa)
- acr-9: marker via orthology, IEA based on CHRNA7 (Hsa)
- mpk-1: marker via orthology, IEA based on MAPK1 (Hsa)
- ndub-8: marker via orthology, IEA based on NDUFB8 (Hsa)
- atm-1: marker via orthology, IEA based on ATM (Hsa)
- acr-7: marker via orthology, IEA based on CHRNA7 (Hsa)
- pkc-2: marker via orthology, IEA based on PRKCB (Hsa)
- dhs-5 (putative oxidoreductase dhs-5): marker via orthology, IEA based on HSD17B3 (Hsa)
- gst-44: implicated via orthology, IEA based on GSTO1 (Hsa), GSTO2 (Hsa); IEA based on GSTO1 (Hsa)
- stdh-2: marker via orthology, IEA based on HSD17B3 (Hsa)
- ech-1.2: marker via orthology, IEA based on HADHA (Hsa)
- sur-6: implicated via orthology, IEA based on PPP2R2B (Hsa)
- gpd-4: implicated via orthology, IEA based on GAPDH (Hsa); IEA based on GAPDH (Hsa), GAPDHS (Hsa); IEA based on GAPDH (Hsa), Gapdh (Rno) | marker via orthology, IEA based on GAPDH (Hsa)
- nep-11: implicated via orthology, IEA based on ECE1 (Hsa)
- spr-1: implicated, IMP (ok2144) PMID:24670762
- C02D5.4: implicated via orthology, IEA based on GSTO1 (Hsa), GSTO2 (Hsa); IEA based on GSTO1 (Hsa)
- mppb-1: marker via orthology, IEA based on UQCRC1 (Hsa)
- dop-3 (Dopamine receptor 3): marker via orthology, IEA based on DRD2 (Hsa), DRD3 (Hsa)
- alh-1: implicated via orthology, IEA based on ALDH2 (Hsa)
- C45B11.6: marker via orthology, IEA based on EPHX1 (Hsa)
- tba-7: implicated via orthology, IEA based on TUB3 (Sce)
- rnp-2: marker via orthology, IEA based on SNRPA (Hsa)
- K03B8.6: marker via orthology, IEA based on MMP9 (Hsa)
- ant-1.2: marker via orthology, IEA based on SLC25A4 (Hsa)
- scav-6: marker via orthology, IEA based on CD36 (Hsa)
- unc-63: marker via orthology, IEA based on CHRNA4 (Hsa)
- hsp-25: marker via orthology, IEA based on Hspb1 (Rno)
- acr-25: marker via orthology, IEA based on CHRNA7 (Hsa)
- ace-4: implicated via orthology, IEA based on ACHE (Hsa)
- ncx-1: marker via orthology, IEA based on SLC8A1 (Hsa), SLC8A2 (Hsa), SLC8A3 (Hsa)
- eif-2alpha: implicated via orthology, IEA based on EIF2S1 (Hsa) | marker via orthology, IEA based on EIF2S1 (Hsa)
- dnj-12 (DNaJ domain (prokaryotic heat shock protein)): implicated via orthology, IEA based on YDJ1 (Sce)
- cyp-31A2: implicated via orthology, IEA based on ERG11 (Sce)
- kin-20: implicated via orthology, IEA based on HRR25 (Sce) | marker via orthology, IEA based on CSNK1D (Hsa), CSNK1E (Hsa); IEA based on CSNK1D (Hsa)
- cal-3: marker via orthology, IEA based on CALML5 (Hsa)
- tba-8: implicated via orthology, IEA based on TUB3 (Sce)
- egrh-1: marker via orthology, IEA based on EGR1 (Hsa)
- C35A11.4: marker via orthology, IEA based on SLC2A1 (Hsa), SLC2A3 (Hsa)
- hsp-1: implicated via orthology, IEA based on HSPA1A (Hsa); IEA based on HSPA1B (Hsa)
- dlg-1: marker via orthology, IEA based on DLG4 (Hsa)
- atf-7 (Transcription factor atf-7): marker via orthology, IEA based on ATF2 (Hsa)
- gpd-2: implicated via orthology, IEA based on GAPDH (Hsa), GAPDHS (Hsa); IEA based on GAPDH (Hsa), Gapdh (Rno); IEA based on GAPDH (Hsa) | marker via orthology, IEA based on GAPDH (Hsa)
- haf-7: implicated via orthology, IEA based on TAP2 (Hsa)
- bec-1: marker via orthology, IEA based on BECN1 (Hsa)
- tba-1: implicated via orthology, IEA based on TUB3 (Sce)
- unc-38: marker via orthology, IEA based on CHRNA4 (Hsa)
- asp-4: implicated via orthology, IEA based on CTSD (Hsa)
- sir-2.1 (NAD-dependent protein deacetylase sir-2.1): implicated via orthology, IEA based on SIR2 (Sce)
- ndub-3: marker via orthology, IEA based on NDUFB3 (Hsa)
- nep-8: implicated via orthology, IEA based on ECE1 (Hsa), Mme (Mmu)
- shw-1: marker via orthology, IEA based on KCNC4 (Hsa)
- egl-36: marker via orthology, IEA based on KCNC4 (Hsa)
- C02F5.13: implicated via orthology, IEA based on amrt (Dme)
- dyn-1 (Dynamin): marker via orthology, IEA based on DNM1 (Hsa), Dnm1 (Rno)
- ZK354.8: marker via orthology, IEA based on PTPN5 (Hsa)
- klc-2: implicated via orthology, IEA based on KLC1 (Hsa)
- cpi-1: marker via orthology, IEA based on CST3 (Hsa)
- scav-3: marker via orthology, IEA based on CD36 (Hsa)
- nuo-2: marker via orthology, IEA based on NDUFS3 (Hsa)
- ndua-5: marker via orthology, IEA based on NDUFA5 (Hsa)
- drp-1: marker via orthology, IEA based on DNM1L (Hsa)
- spe-4: implicated via orthology, IEA based on PSEN2 (Hsa)
- rnp-7: marker via orthology, IEA based on SNRNP70 (Hsa)
- amx-2: implicated via orthology, IEA based on MAOA (Hsa), MAOB (Hsa)
- Y45G12C.3: implicated via orthology, IEA based on GSTP1 (Hsa)
- wah-1: marker via orthology, IEA based on AIFM1 (Hsa)
- pinn-1: implicated via orthology, IEA based on Pin1 (Mmu)
- ZK697.8: implicated via orthology, IEA based on TTR (Hsa)
- acr-16: marker via orthology, IEA based on CHRNA7 (Hsa)
- stdh-3: marker via orthology, IEA based on HSD17B3 (Hsa)
- gst-25: implicated via orthology, IEA based on GSTP1 (Hsa)
- unc-43: marker via orthology, IEA based on CAMK2A (Hsa)
- csp-3: marker via orthology, IEA based on CASP8 (Hsa), Casp8 (Rno)
- cebp-2: marker via orthology, IEA based on CEBPB (Hsa)
- phac-1: marker via orthology, IEA based on PHACTR2 (Hsa)
- gcy-36: marker via orthology, IEA based on GUCY1B1 (Hsa)
- sel-12 (Presenilin sel-12): implicated via orthology, IEA based on PSEN1 (Hsa), PSEN2 (Hsa), Psen1 (Mmu), Psn (Dme), psen1 (Dre; IEA based on PSEN2 (Hsa) | implicated, IMP (ar131) PMID:38607730; IMP (ty11) PMID:38607730; IMP PMID:9680315; 3 more
- ard-1: marker via orthology, IEA based on HSD17B10 (Hsa)
- acdh-12: marker via orthology, IEA based on ACADVL (Hsa)
- hsp-60: marker via orthology, IEA based on HSPD1 (Hsa) | implicated via orthology, IEA based on Hspd1 (Rno)
- asg-2: marker via orthology, IEA based on ATP5MG (Hsa)
- tba-9: implicated via orthology, IEA based on TUB3 (Sce)
- pak-1: marker via orthology, IEA based on PAK1 (Hsa)
- hmg-5: implicated via orthology, IEA based on TFAM (Hsa)
- nuo-3: marker via orthology, IEA based on NDUFA6 (Hsa)
- cdka-1: implicated via orthology, IEA based on CDK5R1 (Hsa)
- nurf-1: marker via orthology, IEA based on BPTF (Hsa)
- sma-9: implicated, IMP PMID:25407930
- C28F5.4: implicated via orthology, IEA based on Ide (Rno) | marker via orthology, IEA based on IDE (Hsa), Ide (Rno)
- nhr-2: implicated via orthology, IEA based on PPARA (Hsa)
- mre-11: marker via orthology, IEA based on MRE11 (Hsa)
- mec-12: implicated via orthology, IEA based on TUB3 (Sce)
- cua-1: marker via orthology, IEA based on Atp7a (Rno)
- sod-2: implicated via orthology, IEA based on SOD2 (Hsa), SOD2 (Sce)
- gta-1: implicated via orthology, IEA based on ABAT (Hsa)
- Y66D12A.21: implicated via orthology, IEA based on bisc (Dme)
- ser-4: marker via orthology, IEA based on HTR1A (Hsa)
- spr-3: implicated, IMP (ok2525) PMID:24670762
- nep-2 (Neprilysin-2): marker via orthology, IEA based on Mme (Rno) | implicated via orthology, IEA based on MME (Hsa), Mme (Mmu); IEA based on MME (Hsa)
- ins-1: marker via orthology, IEA based on Ins1 (Rno), Ins2 (Rno)
- spr-4: implicated, IMP (by105) PMID:24670762
- tag-290: marker via orthology, IEA based on SPINT1 (Hsa)
- plc-3: marker via orthology, IEA based on PLCG1 (Hsa)
- lad-2: marker via orthology, IEA based on L1CAM (Hsa)
- pvf-1: marker via orthology, IEA based on PDGFB (Hsa)
- cri-2 (Putative metalloproteinase inhibitor tag-225): marker via orthology, IEA based on TIMP2 (Hsa)
- ula-1: marker via orthology, IEA based on NAE1 (Hsa)
- hop-1: implicated via orthology, IEA based on PSEN2 (Hsa); IEA based on PSEN2 (Hsa), Psn (Dme)
- poml-3 (SMP-30/Gluconolactonase/LRE-like region domain-containing protein): implicated via orthology, IEA based on PON1 (Hsa), PON2 (Hsa), PON3 (Hsa)
- xrn-1: implicated via orthology, IEA based on XRN1 (Hsa)
- lrp-2: implicated via orthology, IEA based on LRP1 (Hsa) | marker via orthology, IEA based on Lrp1 (Rno)
- xpb-1: marker via orthology, IEA based on ERCC3 (Hsa)
- C32B5.7 (Peptidase C1A papain C-terminal domain-containing protein): marker via orthology, IEA based on CTSS (Hsa)
- R09H10.3: implicated via orthology, IEA based on TTR (Hsa)
- dnj-19: implicated via orthology, IEA based on YDJ1 (Sce)
- mec-6: implicated via orthology, IEA based on PON1 (Hsa), PON2 (Hsa), PON3 (Hsa)
- F40A3.3: marker via orthology, IEA based on PEBP1 (Hsa)
- ceh-30: marker via orthology, IEA based on BARHL1 (Hsa)
- daf-2: implicated via orthology, IEA based on Igf1r (Rno) | marker via orthology, IEA based on INSR (Hsa), Igf1r (Rno), Insr (Rno); IEA based on IGF1R (Hsa)
- ace-1 (Acetylcholinesterase 1): marker via orthology, IEA based on BCHE (Hsa) | implicated via orthology, IEA based on ACHE (Hsa), BCHE (Hsa)
- ced-3: marker via orthology, IEA based on CASP2 (Hsa), CASP3 (Hsa), CASP5 (Hsa), CASP6 (Hsa), CASP7 (H | implicated via orthology, IEA based on CASP7 (Hsa)
- atp-1: marker via orthology, IEA based on Atp5f1a (Rno)
- eef-2: marker via orthology, IEA based on EEF2 (Hsa)
- pmk-2: marker via orthology, IEA based on Mapk14 (Rno)
- sta-1: implicated via orthology, IEA based on STAT3 (Hsa)
- acr-14: marker via orthology, IEA based on CHRNA7 (Hsa)
- cpi-2 (Cystatin cpi-2): marker via orthology, IEA based on CST3 (Hsa)
- pdr-1: marker via orthology, IEA based on PRKN (Hsa)
- nep-23 (NEPrilysin metallopeptidase family): implicated via orthology, IEA based on ECE1 (Hsa)
- pck-2: implicated via orthology, IEA based on PCK1 (Hsa)
- C41D11.9: implicated via orthology, IEA based on amx (Dme)
- plc-4: marker via orthology, IEA based on PLCD1 (Hsa)
- lbp-8: marker via orthology, IEA based on FABP3 (Hsa)
- piit-1: marker via orthology, IEA based on SPINT1 (Hsa)
- csp-1 (Caspase A subunit p16): marker via orthology, IEA based on CASP1 (Hsa)
- hsp-12.1: marker via orthology, IEA based on Hspb1 (Rno)
- tdp-1: marker via orthology, IEA based on TARDBP (Hsa)
- tmed-10: marker via orthology, IEA based on TMED10 (Hsa)
- pcm-1: marker via orthology, IEA based on PCMT1 (Hsa)
- let-756: marker via orthology, IEA based on FGF1 (Hsa)
- rme-2: marker via orthology, IEA based on EGF (Hsa)
- glt-3: marker via orthology, IEA based on Slc1a2 (Rno)
- nep-10: implicated via orthology, IEA based on ECE1 (Hsa), Mme (Mmu)
- glt-1: marker via orthology, IEA based on Slc1a2 (Rno)
- ucr-1: marker via orthology, IEA based on UQCRC1 (Hsa)
- Y38H6C.8: marker via orthology, IEA based on REG1A (Hsa)
- sknr-1: implicated via orthology, IEA based on NFE2L2 (Hsa) | marker via orthology, IEA based on Nfe2l2 (Rno)
- gln-3 (Glutamine synthetase;glutamine synthetase): marker via orthology, IEA based on GLUL (Hsa)
- cav-1: implicated via orthology, IEA based on Cav1 (Mmu)
- unc-44: implicated via orthology, IEA based on Ank2 (Dme)
- klc-1: implicated via orthology, IEA based on KLC1 (Hsa)
- F56A4.3: implicated via orthology, IEA based on GSTP1 (Hsa)
- srp-2: marker via orthology, IEA based on AGT (Hsa) | implicated via orthology, IEA based on SERPINE2 (Hsa)
- ser-1: implicated via orthology, IEA based on Htr2a (Rno)
- gln-1: marker via orthology, IEA based on GLUL (Hsa)
- shl-1: implicated via orthology, IEA based on Shal (Dme)
- clec-86 (C-type lectin domain-containing protein): marker via orthology, IEA based on REG1A (Hsa)
- nmr-1: marker via orthology, IEA based on GRIN1 (Hsa)
- acr-11: marker via orthology, IEA based on CHRNA7 (Hsa)
- lbp-5 (Fatty acid-binding protein homolog 5): marker via orthology, IEA based on FABP3 (Hsa)
- scav-1: marker via orthology, IEA based on CD36 (Hsa)
- cyp-29A4: implicated via orthology, IEA based on CYP19A1 (Hsa)
- ant-1.4: marker via orthology, IEA based on SLC25A4 (Hsa)
- gln-5: marker via orthology, IEA based on GLUL (Hsa)
- enol-1: implicated via orthology, IEA based on ENO1 (Hsa)
- ace-3: implicated via orthology, IEA based on ACHE (Hsa)
- tph-1: implicated via orthology, IEA based on TPH1 (Hsa)
- timp-1: marker via orthology, IEA based on TIMP2 (Hsa)
- ZK1128.7: marker via orthology, IEA based on Hspb1 (Rno)
- acr-19: marker via orthology, IEA based on CHRNA7 (Hsa)
- tba-2: implicated via orthology, IEA based on TUB3 (Sce)
- ubh-1: implicated via orthology, IEA based on UCHL1 (Hsa)
- srp-8: marker via orthology, IEA based on AGT (Hsa) | implicated via orthology, IEA based on SERPINE2 (Hsa)
- dop-2: marker via orthology, IEA based on DRD2 (Hsa), DRD3 (Hsa)
- Y70C5C.1: marker via orthology, IEA based on IDE (Hsa), Ide (Rno) | implicated via orthology, IEA based on Ide (Rno)
- fis-1 (FIS1-related protein fis-1): marker via orthology, IEA based on FIS1 (Hsa)
- gst-1: implicated via orthology, IEA based on GSTP1 (Hsa)
- lbp-7: marker via orthology, IEA based on FABP3 (Hsa)
- clp-4: marker via orthology, IEA based on CAPN1 (Hsa); IEA based on CAPN1 (Hsa), CAPN2 (Hsa)
- poml-2: implicated via orthology, IEA based on PON1 (Hsa), PON2 (Hsa), PON3 (Hsa)
- F58F12.1 (ATP synthase subunit delta, mitochondrial): marker via orthology, IEA based on ATP5F1D (Hsa)
- fzo-1: marker via orthology, IEA based on MFN1 (Hsa), MFN2 (Hsa), Mfn2 (Rno)
- shw-3: marker via orthology, IEA based on KCNC4 (Hsa)
- scav-2: marker via orthology, IEA based on CD36 (Hsa)
- glb-7: marker via orthology, IEA based on Ngb (Rno)
- gldi-2: implicated via orthology, IEA based on LDLR (Hsa), LRP8 (Hsa), VLDLR (Hsa)
- gsto-2 (putative glutathione transferase omega-2): implicated via orthology, IEA based on GSTO1 (Hsa); IEA based on GSTO1 (Hsa), GSTO2 (Hsa)
- hsp-12.2: marker via orthology, IEA based on Hspb1 (Rno)
- nep-3: implicated via orthology, IEA based on ECE1 (Hsa), Mme (Mmu) | marker via orthology, IEA based on Mme (Rno)
- srp-7: marker via orthology, IEA based on AGT (Hsa)
- W01C8.5: marker via orthology, IEA based on THBD (Hsa)
- aap-1: implicated via orthology, IEA based on PIK3R1 (Hsa)
- gsa-1: marker via orthology, IEA based on GNAS (Hsa)
- cnb-1: implicated via orthology, IEA based on PPP3R1 (Hsa)
- src-2: marker via orthology, IEA based on FYN (Hsa)
- ham-1: marker via orthology, IEA based on STOX1 (Hsa)
- apl-1 (Amyloid-beta-like protein): implicated, IMP PMID:20862215; IMP (yn5) PMID:22466039; IMP (yn10) PMID:22836251 | implicated via orthology, IEA based on APP (Hsa), Aplp2 (Rno), App (Mmu), App (Rno), Appl (Dme); IEA based on APP (Hsa) | marker via orthology, IEA based on APP (Hsa), App (Rno)
- csp-2: marker via orthology, IEA based on CASP1 (Hsa)
- clp-3: marker via orthology, IEA based on CAPN1 (Hsa), CAPN2 (Hsa); IEA based on CAPN1 (Hsa)
- aco-1: implicated via orthology, IEA based on IREB2 (Hsa)
- R09B5.11: marker via orthology, IEA based on SLC2A1 (Hsa), SLC2A3 (Hsa)
- ndua-2: marker via orthology, IEA based on NDUFA2 (Hsa)
- rpt-6: implicated via orthology, IEA based on RPT6 (Sce)
- ced-9: marker via orthology, IEA based on BCL2 (Hsa), BCL2L1 (Hsa), BCL2L2 (Hsa), Bcl2 (Rno), Bcl2l2 ( | implicated via orthology, IEA based on Bcl2 (Rno)
- itr-1: marker via orthology, IEA based on ITPR1 (Hsa)
- ubh-2: implicated via orthology, IEA based on UCHL1 (Hsa)
- nex-2: marker via orthology, IEA based on ANXA5 (Hsa)
- eat-3: marker via orthology, IEA based on OPA1 (Hsa)
- acr-10: marker via orthology, IEA based on CHRNA7 (Hsa)
- nep-6: implicated via orthology, IEA based on ECE1 (Hsa) | marker via orthology, IEA based on Mme (Rno)
- sod-1: marker via orthology, IEA based on SOD1 (Hsa), Sod1 (Rno)
- cmd-1: marker via orthology, IEA based on CALM1 (Hsa)
- dhc-1: marker via orthology, IEA based on DYNC1H1 (Hsa)
- alh-2: implicated via orthology, IEA based on ALDH2 (Hsa)
- gpd-1 (Glyceraldehyde-3-phosphate dehydrogenase 1): implicated via orthology, IEA based on GAPDH (Hsa), Gapdh (Rno); IEA based on GAPDH (Hsa); IEA based on GAPDH (Hsa), GAPDHS (Hsa) | marker via orthology, IEA based on GAPDH (Hsa)
- nep-13: implicated via orthology, IEA based on ECE1 (Hsa)
- atp-3: marker via orthology, IEA based on ATP5PO (Hsa)
- C02G6.2: marker via orthology, IEA based on IDE (Hsa), Ide (Rno) | implicated via orthology, IEA based on Ide (Rno)
- unc-11: marker via orthology, IEA based on SNAP91 (Hsa) | implicated via orthology, IEA based on lap (Dme)
- lin-12: implicated, IMP PMID:7566091
- gsto-3: implicated via orthology, IEA based on GSTO1 (Hsa), GSTO2 (Hsa); IEA based on GSTO1 (Hsa)
- acr-8: marker via orthology, IEA based on CHRNA4 (Hsa)
- eef-1A.1: marker via orthology, IEA based on EEF1A2 (Hsa)
- asg-1: marker via orthology, IEA based on ATP5MG (Hsa)
- ser-5: implicated via orthology, IEA based on ADRA1A (Hsa)
- ZK1290.5: marker via orthology, IEA based on AKR7A2 (Hsa)
- jnk-1: marker via orthology, IEA based on MAPK10 (Hsa), MAPK9 (Hsa); IEA based on MAPK8 (Hsa)
- ant-1.3: marker via orthology, IEA based on SLC25A4 (Hsa)
- tba-4: implicated via orthology, IEA based on TUB3 (Sce)
- apr-1: marker via orthology, IEA based on APC (Hsa)
- egl-15: marker via orthology, IEA based on FGFR1 (Hsa)
- cbp-1: marker via orthology, IEA based on EP300 (Hsa)
- ech-1.1: marker via orthology, IEA based on HADHA (Hsa)
- hsp-6: marker via orthology, IEA based on HSPA9 (Hsa)
- glb-13: marker via orthology, IEA based on Ngb (Rno)
- lin-1: marker via orthology, IEA based on ELK1 (Hsa)
- ant-1.1: marker via orthology, IEA based on SLC25A4 (Hsa)
- dlst-1: implicated via orthology, IEA based on DLST (Hsa)
- nab-1: marker via orthology, IEA based on PPP1R9B (Hsa)
- adm-4: implicated via orthology, IEA based on ADAM17 (Hsa) | marker via orthology, IEA based on Adam17 (Rno)
- dop-1: marker via orthology, IEA based on DRD1 (Hsa), DRD5 (Hsa)
- feh-1: implicated via orthology, IEA based on APBB1 (Hsa); IEA based on APBB2 (Hsa)
- cdk-7: marker via orthology, IEA based on CDK7 (Hsa)
- fis-2: marker via orthology, IEA based on FIS1 (Hsa)
- cest-2.3: implicated via orthology, IEA based on ACHE (Hsa)
- dop-4: implicated via orthology, IEA based on ADRA1A (Hsa)
- sex-1 (Steroid hormone receptor family member cnr14): implicated via orthology, IEA based on PPARG (Hsa)
- poml-1: implicated via orthology, IEA based on PON2 (Hsa), PON3 (Hsa)
- ser-2: marker via orthology, IEA based on HTR1A (Hsa)
- pgrn-1: implicated via orthology, IEA based on GRN (Hsa)
- ptl-1: implicated via orthology, IEA based on Mapt (Rno)
- gln-6: marker via orthology, IEA based on GLUL (Hsa)
- acn-1: implicated via orthology, IEA based on Ace (Rno)
- eef-1A.2 (Elongation factor 1-alpha): marker via orthology, IEA based on EEF1A2 (Hsa)
- Y38E10A.8: implicated via orthology, IEA based on EIF2AK2 (Hsa)
- asp-3 (Aspartic protease 3): implicated via orthology, IEA based on Bace (Dme)
- F55F8.7: marker via orthology, IEA based on PTPN5 (Hsa)
- tag-275: marker via orthology, IEA based on ADAM2 (Hsa)
- adm-2: marker via orthology, IEA based on Adam9 (Rno)
- poml-4: implicated via orthology, IEA based on PON1 (Hsa), PON2 (Hsa), PON3 (Hsa)
- clp-7: marker via orthology, IEA based on CAPN1 (Hsa); IEA based on CAPN1 (Hsa), CAPN2 (Hsa)
- abt-2: implicated via orthology, IEA based on ABCA1 (Hsa)
- efk-1: marker via orthology, IEA based on EEF2K (Hsa)
- glt-7: marker via orthology, IEA based on Slc1a2 (Rno)
- sod-3: implicated via orthology, IEA based on SOD2 (Hsa), SOD2 (Sce)
- fdgt-1: marker via orthology, IEA based on SLC2A1 (Hsa), SLC2A3 (Hsa)
- gss-1: implicated via orthology, IEA based on GSS (Hsa)
- lin-10: implicated via orthology, IEA based on Apba2 (Mmu)
- hif-1: marker via orthology, IEA based on HIF1A (Hsa)
- haf-8: implicated via orthology, IEA based on TAP2 (Hsa)
- asp-16 (Peptidase A1 domain-containing protein): implicated via orthology, IEA based on Bace (Dme)
- gst-41: implicated via orthology, IEA based on GSTP1 (Hsa)
- K08B4.7: marker via orthology, IEA based on CST3 (Hsa)
- gpd-3: marker via orthology, IEA based on GAPDH (Hsa) | implicated via orthology, IEA based on GAPDH (Hsa), Gapdh (Rno); IEA based on GAPDH (Hsa); IEA based on GAPDH (Hsa), GAPDHS (Hsa)
- egrh-2: marker via orthology, IEA based on EGR1 (Hsa)
- hsf-1: marker via orthology, IEA based on Hsf1 (Rno)
- srp-6: marker via orthology, IEA based on AGT (Hsa)
- ace-2: marker via orthology, IEA based on BCHE (Hsa) | implicated via orthology, IEA based on BCHE (Hsa)
- nmr-2: implicated via orthology, IEA based on GRIN2B (Hsa) | marker via orthology, IEA based on GRIN2A (Hsa), GRIN2B (Hsa)
- xpd-1: marker via orthology, IEA based on ERCC2 (Hsa)
- acr-15: marker via orthology, IEA based on CHRNA7 (Hsa)
- eat-2: marker via orthology, IEA based on CHRNA7 (Hsa)
- sod-5: marker via orthology, IEA based on SOD1 (Hsa), Sod1 (Rno)
- cdk-5: marker via orthology, IEA based on Cdk5 (Rno) | implicated via orthology, IEA based on CDK5 (Hsa)
- nep-1 (Neprilysin-1): implicated via orthology, IEA based on ECE1 (Hsa)
- hsp-12.3: marker via orthology, IEA based on Hspb1 (Rno)
- R02F2.1: marker via orthology, IEA based on CCNG1 (Hsa)
- gst-23 (Glutathione S-transferase): implicated via orthology, IEA based on GSTP1 (Hsa)
- sph-1: marker via orthology, IEA based on SYP (Hsa), Syp (Rno)
- hsp-90: marker via orthology, IEA based on HSP90AA1 (Hsa)
- stdh-4: marker via orthology, IEA based on HSD17B3 (Hsa)
- F56A4.4: implicated via orthology, IEA based on GSTP1 (Hsa)
- cox-7C: marker via orthology, IEA based on COX7C (Hsa)
- hrpa-1: marker via orthology, IEA based on HNRNPA1 (Hsa), HNRNPA2B1 (Hsa)
- skn-1: implicated via orthology, IEA based on NFE2L2 (Hsa) | marker via orthology, IEA based on Nfe2l2 (Rno)
- mcm-2: implicated via orthology, IEA based on MCM2 (Hsa)
- let-60: marker via orthology, IEA based on HRAS (Hsa)
- hmp-2: marker via orthology, IEA based on CTNNB1 (Hsa), Ctnnb1 (Rno)
- ncam-1: marker via orthology, IEA based on Ncam1 (Rno)
- tomm-40: implicated via orthology, IEA based on Tom40 (Dme)
- mlt-11: marker via orthology, IEA based on SPINT1 (Hsa)
- gst-10: marker via orthology, IEA based on GSTM3 (Hsa) | implicated via orthology, IEA based on GSTM3 (Hsa), GSTP1 (Hsa); IEA based on GSTP1 (Hsa)
- C15C8.4: implicated via orthology, IEA based on LRPAP1 (Hsa)
- scav-5: marker via orthology, IEA based on CD36 (Hsa)
- cdc-42: marker via orthology, IEA based on CDC42 (Hsa)
- gln-2: marker via orthology, IEA based on GLUL (Hsa)
- scav-4: marker via orthology, IEA based on CD36 (Hsa)

Further genes annotated to more specific terms (4):
skpo-2, skpo-1, unc-116, mlt-7
